Organism: Nakaseomyces glabratus CBS 138
Source: Gene Ontology annotations
Aspect: biological process
Evidence codes: IEA electronic annotation

Genes annotated directly (1):
- CAGL0J01980g: acts upstream of or within, IEA

Further genes annotated to more specific terms (2):
- CAGL0I05544g
- DMC1 (recombinase DMC1)

GO term: double-strand break repair via synthesis-dependent strand annealing
SDSA is a major mechanism of double-strand break repair in mitosis which allows for the error-free repair of a double-strand break without the exchange of adjacent sequences. The broken DNA searches for and base pairs with a homologous region in an intact chromosome. DNA synthesis initiates from the 3' end of the invading DNA strand, using the intact chromosome as the template. Newly synthesized DNA is then displaced from the template and anneal with its complement on the other side of the double-strand break.
Identifier: GO:0045003
Parent terms: is a double-strand break repair via homologous recombination
Child terms with annotated genes: DNA recombinase assembly (2); meiotic strand displacement involved in double-strand break repair via SDSA (1)
